Gene set: HS618T
Species: Homo sapiens
Database: Harmonizome dataset CCLE Cell Line Gene Mutation Profiles
Set type: cell line
Association: gene-cell line associations by mutation of gene in cell line
Measurement: gene mutation by hybrid capture sequencing

Genes (70):
CIC, BCR, MAP3K14, ADAM17, PIK3C2G, DACH1, TNKS2, ATRX, ILK, RECQL4, CSF2, ADAM28, CEP43, DYRK1A, NEK3, NPR1, ETV1, EP300, MCL1, NCAM1, ACACA, LATS2, EPHA6, MAML3, CLTCL1,
TEC, STK25, AURKC, PCDH15, UBE3B, CYLD, TRPS1, PRKDC, PAXIP1, OBSCN, AAK1, ITGB1, ITIH6, GUCY2C, ITPR2, ABCC4, ARID1A, NDUFA3, CREB3L2, FNBP1, MAST2, NR1H2, FOXP1, ADGRG4, FLNA,
ERCC3, ACVR2B, MYH11, GRIA3, MAPKBP1, TRIM24, ARHGEF7, LRP1B, MLLT6, WEE2, MAPKAPK3, TESK1, AKAP12, VEGFC, COQ8A, DMPK, BTG1, FLI1, PTPRT, NEK11
